MEND syndrome
Mus musculus, Alliance of Genome Resources disease annotations

A lipid metabolism disorder characterized by a defect in sterol biosynthesis that results in variable features including intellectual disability, short stature, scoliosis, digital abnormalities, cataracts, and dermatologic abnormalities that has material basis in hemizygous mutation in EBP on chromosome Xp11.23.

Identifier: DOID:0111865
Synonyms: EBP-related condition; male EBP disorder with neurological defects; male EBP disorder with neurologic defects; MEND
Parent terms: is a X-linked recessive disease; is a intellectual disability; is a steroid inherited metabolic disorder; is a syndrome; is a lipid metabolism disorder
Evidence codes: IEA electronic annotation

Associated genes (1):
- Ebp (EBP cholestenol delta-isomerase): implicated via orthology, IEA based on EBP (Hsa)
